# cerebellar hyplasia/atrophy, epilepsy, and global developmental delay

Organism: Mus musculus
Source: Alliance of Genome Resources disease annotations
Evidence codes: IEA electronic annotation

A syndrome with a cerebellar malformation as a major feature characterized by cerebellar hypoplasia, bilateral retinal pigmentary changes, intellectual disability that can range from mild to moderate and pronounced language development delay. It presents with early developmental delay, central and peripheral non-progressive visual impairment or asymptomatic retinal changes, hypotonia, non-progressive ataxia and nystagmus.

Associated genes (3):
- Ncoa7 (nuclear receptor coactivator 7): implicated via orthology, IEA based on mtd (Dme)
- Oxr1 (oxidation resistance 1): implicated via orthology, IEA based on OXR1 (Hsa), mtd (Dme)
- Tldc2 (TBC/LysM associated domain containing 2): implicated via orthology, IEA based on mtd (Dme)

Identifier: DOID:0070339
Synonyms: ISOLATED CEREBELLAR HYPOPLASIA/AGENESIS; OXR1-RELATED CONDITION
Parent terms: is a cerebellar hypoplasia; is a syndrome
